# Cardiovascular Diseases

Organism: Homo sapiens
Source: Harmonizome dataset dbGAP Gene-Trait Associations
Set type: trait
Association: gene-trait associations curated from genetic association studies
Measurement: genetic association by data aggregation from genome-wide association and other genetic association studies

Genes (31):
IRS1, ADAMTS7, MPP7, ZFHX3, ANKS1B, OPCML, RGS8, ZNF385D, SRBD1, WWOX, REEP5, ABO, CASC15, CAMK1D, KAT6B, TENM4, DMRT1, MEPE, SLC44A5, IRX4, BACE1, RNF214, RUFY3, NTN4, HSPA12B,
UNC13C, C2CD5, WNT2, ASZ1, FMN2, FAM13C
